atoxifent
Homo sapiens, Probes & Drugs

Targets (13):
- ADRA1A (adrenoceptor alpha 1A): biochemical pActivity 5.06
- ADRA2A (adrenoceptor alpha 2A): biochemical pActivity 5.26
- AR (androgen receptor): biochemical pActivity 5.1
- HTR2A (5-hydroxytryptamine receptor 2A): biochemical pActivity 5.95
- KCNH2 (potassium voltage-gated channel subfamily H member 2): biochemical pActivity 5.34
- OPRD1 (opioid receptor delta 1): agonist; biochemical pActivity 8.66; cellular pActivity 8.66
- OPRK1 (opioid receptor kappa 1): biochemical pActivity 5.68; cellular pActivity 6.45
- OPRM1 (opioid receptor mu 1): agonist; biochemical pActivity 9.41; cellular pActivity 9.41
- PTGS1 (prostaglandin-endoperoxide synthase 1): biochemical pActivity 6.32
- PTGS2 (prostaglandin-endoperoxide synthase 2): biochemical pActivity 5.97
- SCN5A (sodium voltage-gated channel alpha subunit 5): biochemical pActivity 5.64
- SLC6A2 (solute carrier family 6 member 2): biochemical pActivity 5.25
- SLC6A3 (solute carrier family 6 member 3): biochemical pActivity 6.3
